Organism: Homo sapiens
Source: Enrichr library Rare Diseases GeneRIF ARCHS4 Predictions
Set type: genes associated with a disease
Resource: https://www.ncbi.nlm.nih.gov/gene/about-generif

Genes (200):
ACOD1, ACSL1, ADORA2A, ADPRH, AMPD3, ANXA11, AP5B1, ARAP1, ARHGAP30, ARHGEF2, ARID5A, ATF5, BCL3, CCR5, CCRL2, CD274, CD4, CD40, CD48, CD53, CD68, CD80, CEBPB, CH507-9B2.1, CHMP4B,
CMTR1, CRTC2, CSK, CTSH, CTSZ, CYBA, CYTH1, DHX58, DOCK2, DOT1L, DUSP2, DUSP5, EBI3, EFHD2, EHBP1L1, EHD1, ELF4, ELL, EMILIN2, EPSTI1, FBRS, FCGR2B, FCGRT, FERMT3, FMNL1,
FMNL3, FNBP1, GADD45B, GAK, GBP2, GMIP, GPR132, GPR84, GRAMD1A, GRK2, GRN, HCK, HCLS1, HELZ2, HLA-A, HLA-B, HLA-DRB1, ICAM1, IER3, IFIH1, IFNGR2, IL10RA, IL15RA, IL1RN, IL27,
IL4R, IRAK2, IRF1, IRF5, IRF7, ISG20, ITGAX, KLF13, LACTB, LAP3, LAPTM5, LCP1, LCP2, LGALS9, LILRB1, LILRB2, LILRB4, LITAF, LYN, MAN2B1, MAP2K3, MAPKAPK2, MBD2, MGAT1, MMP19,
MOB3A, MOB3C, MSC, MX1, MX2, MYO1G, MYO9B, NCF1, NCF1C, NCF2, NCKAP1L, NFKB1, NFKB2, NFKBIE, NINJ1, NLRC5, NOD2, OAS2, OASL, OGFR, OSCAR, PARP10, PARP12, PARP14, PFKFB3,
PI4K2B, PIK3AP1, PIK3R5, PIK3R6, PILRA, PIM3, PLAUR, PLEKHO1, PLEKHO2, PML, PPP1R18, PPP6R1, PRKCD, PRMT2IP, PTK2B, PTPN1, PTPN6, RAB35, RAPGEF1, RASSF5, RELB, RFTN1, RHOG, RNF19B, RPS6KA1,
RUNX3, SBNO2, SH3BP1, SIGLEC1, SLAMF1, SLAMF7, SLC15A3, SLC2A6, SLC43A2, SLC43A3, SMAP2, SOCS1, SOCS3, SQOR, SRC, STAT5A, STAT6, STK40, STX11, STXBP2, TAP1, TCIRG1, TFEB, TGFB1, THEMIS2,
TICAM1, TLR2, TMEM127, TNF, TNFAIP2, TNFAIP8, TNFRSF14, TNFRSF1B, TNFSF9, TNIP1, TRAF1, TRAF3, TRAPPC10, TRIM25, TSPAN33, TYK2, TYMP, UBALD2, UNC93B1, USP12, VASP, VAV1, XXBAC-BPG246D15.9, ZC3H12A, ZNFX1

Set: Follicular lymphoma
